Pyruvate dehydrogenase E1-alpha deficiency
Homo sapiens, Orphanet rare diseases and associated genes

A disorder that is the most frequent form of pyruvate dehydrogenase deficiency (PDHD) characterized by variable lactic acidosis, impaired psychomotor development, hypotonia and neurological dysfunction.

Identifier: ORPHA:79243
Parent terms: is a Pyruvate dehydrogenase deficiency

Associated genes (2):
- PDHA1 (pyruvate dehydrogenase E1 subunit alpha 1): disease-causing germline mutation(s), PMID:10679936 PMID:15384102 PMID:20002461
- LONP1 (lon peptidase 1, mitochondrial): disease-causing germline mutation(s), PMID:30304514
